RBM26-AS1
Homo sapiens, miEAA, NPInter mature

microRNAs (25):
- hsa-miR-1271-3p
- hsa-miR-142-3p
- hsa-miR-144-3p
- hsa-miR-182-3p
- hsa-miR-196b-3p
- hsa-miR-199a-5p
- hsa-miR-199b-5p
- hsa-miR-29a-5p
- hsa-miR-29b-2-5p
- hsa-miR-3129-5p
- hsa-miR-3529-5p
- hsa-miR-369-3p
- hsa-miR-374a-3p
- hsa-miR-374b-3p
- hsa-miR-376a-3p
- hsa-miR-376b-3p
- hsa-miR-379-3p
- hsa-miR-410-3p
- hsa-miR-4458
- hsa-miR-4500
- hsa-miR-495-3p
- hsa-miR-5590-3p
- hsa-miR-5688
- hsa-miR-582-3p
- hsa-miR-96-5p
